Gene list: NR1D2 human tf ARCHS4 coexpression
Species: Homo sapiens
Database: Enrichr library ARCHS4 TFs Coexp
Set type: genes whose expression correlates most with the named gene across public RNA-seq samples
Resource: http://amp.pharm.mssm.edu/archs4

Genes (299):
PPP3R1, CAPN3, PFKFB1, NFE2L1, AC096949.1, TNNC2, DST, ABLIM2, MTURN, PPFIA4, SPEG, PPM1A, CAST, MYPN, RBFOX1, RPL3L, IL6ST, PHTF2, FYCO1, NR3C2, FAM199X, LRRC30, ZNF106, YWHAG, NPTN,
MYBPC1, PTPN11, USP13, JPH1, PPP1R3C, SLMAP, HSPB8, DHRS7C, TPM2, MPRIP, RORA, KCNS3, NT5C1A, ATP1A2, TCEA3, RALGAPB, BPNT2, UBR3, LRRC39, DYRK1A, TNNT3, DYNC1H1, FEM1B, UHMK1, SPTBN1,
ADSS1, LDB3, PSD3, PLPP7, MYBPC2, COX7A1, SMPX, XIRP2, ALPK3, ASB15, PACSIN3, ZBTB38, MTUS1, BRAF, MYADML2, CHIC1, SYNM, PPTC7, URI1, BLTP1, IPO7, HECTD1, ATP2A1, ILRUN, UNC45B,
RP11-766F14.2, KLHL40, SMCO1, ART1, MYOT, KLF9, SCN1B, TNKS2, NCKAP1, RNF11, PFKM, TEAD1, PYGM, PPP1R3A, CDC50A, CFL2, ABLIM1, CLTC, ENDOD1, CACNA2D1, MED13, PPDPFL, CORO6, UBQLN1, TRDN,
DUSP13B, FBXO40, MBNL2, EFR3A, UBL3, STYXL2, STAC3, NEB, CLSTN1, ITPRID2, CMYA5, FBP2, MYL1, TTN, FXYD1, MYH7, PGAM2, WDFY3, RNF169, EEF1A2, KCNJ12, PRKAG3, LMOD2, RALGAPA1, TRIM54,
NFIX, CSDE1, SYPL2, RAD23B, ATP11B, SRL, ZBTB47, MB, CAMSAP2, SMTNL1, SLN, KLHL31, SYNE1, CDKN1B, JPH2, SGCD, ANKH, USP24, LNPEP, RMND5A, TXLNB, PEBP4, NDRG2, CA3, COQ8A,
WWP1, PDE4DIP, SMYD1, FHL1, KCNQ5, SAMD4A, MAPK1, KPNA4, MYOZ1, SMTNL2, OSBPL1A, CASQ1, CAND2, RHOQ, VPS13C, KIF13A, CACNA1S, PER3, TMEM38A, PRKAA2, CLIC5, TNNI2, VWA8, CYLD, MYO18B,
SLC20A2, SNTA1, AGL, MYL3, MAP4, CH17-472G23.4, DCAF6, ATG2B, PERM1, ATP2B1, SLC25A4, SYNPO2, TNNC1, MYH1, ARFGEF2, NR1D1, RBM24, NRAP, NEK7, ZCCHC24, VPS13D, ACTN2, PURB, THRA, ZFYVE9,
CKMT2, SLC41A1, PIK3R1, AFF4, EGLN1, OPTN, SVIL, FAM168B, DUSP29, PGM1, AKAP11, MYL2, ZNF664, CSRP3, FBXL17, PPP3CB, BIN1, XPO4, TNNT1, ZBTB4, AC013461.1, SECISBP2L, SHISA4, PHKA1, RPL7P3,
ANKRD23, MYOM1, SORT1, ABCA5, MFSD6, NDUFS1, UCP3, OSBP, NEURL1, WASL, ARHGEF12, TCAP, ERBIN, ECPAS, SGCA, RYR1, CLIP4, LMBRD2, AMPD1, ROCK2, OGDH, APOBEC2, ZFP91, KLHL41, HHATL,
MYH2, MYLK2, FBXO32, NUFIP2, SCN4A, INPP4B, SETD7, IDS, MYF6, USP34, EIF4B, UBE3C, C10orf71, ATP8A1, SYNPO, LMTK2, SLK, MYOM2, MFN2, HJV, HERC1, RGPD6, ARPP19, YPEL2, TMOD4,
ATP2A2, GPD1L, DDIT4L, MYOM3, FHIP1A, CMTM4, HIVEP2, ESYT2, FBXL3, ATP2B2, PURA, OBSCN, DOCK9, VPS13A, CTNNA3, SOS2, KIF1C, BTBD1, RANBP2, PDLIM3, ENO3, ZYG11B, STRN, FITM1
